Compound: MYCLOBUTANIL
Species: Homo sapiens
Database: DSigDB
Evidence: PubChem bioassay activity

Targets (3):
- CYP19A1 (cytochrome P450 family 19 subfamily A member 1): Potency 3.8571 uM; Potency 4.836 uM
- ESR1 (estrogen receptor 1): Potency 30.5133 uM; ER Potency (uM) 43.1011 uM; ER Potency (uM) 50.4574 uM; Potency 61.1306 uM
- NR1I2 (nuclear receptor subfamily 1 group I member 2): Potency 39.8107 uM
